Organism: Homo sapiens
Source: Probes & Drugs

Targets (4):
- AMPC: biochemical pActivity 5.2
- MAPT (microtubule associated protein tau): biochemical pActivity 4.7
- TGR: biochemical pActivity 4.05
- THRB (thyroid hormone receptor beta): biochemical pActivity 8.3

Compound: PD233225
